Organism: Homo sapiens
Source: Enrichr library Jensen DISEASES
Set type: genes associated with a disease
Resource: http://diseases.jensenlab.org/

Genes (14):
- AGFG1 (ArfGAP with FG repeats 1)
- CHM (CHM Rab escort protein)
- CHML (CHM like Rab escort protein)
- DNAJB12 (DnaJ heat shock protein family (Hsp40) member B12)
- KCNMA1 (potassium calcium-activated channel subfamily M alpha 1)
- POU3F4 (POU class 3 homeobox 4)
- RAB1A (RAB1A, member RAS oncogene family)
- RAB27A (RAB27A, member RAS oncogene family)
- RAB27B (RAB27B, member RAS oncogene family)
- RAB3A (RAB3A, member RAS oncogene family)
- RAB42 (RAB42, member RAS oncogene family)
- RAB7A (RAB7A, member RAS oncogene family)
- RHO (rhodopsin)
- RS1 (retinoschisin 1)

Set: Choroideremia
